protein serine kinase activity (GO:0106310)
Mus musculus, miEAA, GO Annotations indirect mature

microRNAs (46):
- mmu-let-7b-5p
- mmu-miR-101a-3p
- mmu-miR-1187
- mmu-miR-1192
- mmu-miR-1198-5p
- mmu-miR-149-5p
- mmu-miR-150-5p
- mmu-miR-155-5p
- mmu-miR-15a-5p
- mmu-miR-182-5p
- mmu-miR-199a-3p
- mmu-miR-199b-3p
- mmu-miR-205-5p
- mmu-miR-214-3p
- mmu-miR-297b-3p
- mmu-miR-29b-1-5p
- mmu-miR-329-3p
- mmu-miR-342-5p
- mmu-miR-344-3p
- mmu-miR-362-3p
- mmu-miR-3960
- mmu-miR-421-5p
- mmu-miR-425-5p
- mmu-miR-466a-3p
- mmu-miR-466a-5p
- mmu-miR-466d-3p
- mmu-miR-466d-5p
- mmu-miR-466e-3p
- mmu-miR-466e-5p
- mmu-miR-466f-3p
- mmu-miR-466i-3p
- mmu-miR-466i-5p
- mmu-miR-466k
- mmu-miR-466l-5p
- mmu-miR-466m-3p
- mmu-miR-466o-3p
- mmu-miR-466p-5p
- mmu-miR-466q
- mmu-miR-467f
- mmu-miR-467g
- mmu-miR-495-3p
- mmu-miR-511-3p
- mmu-miR-669c-3p
- mmu-miR-669f-3p
- mmu-miR-709
- mmu-miR-9-5p
